Organism: Homo sapiens
Source: miEAA, GO Annotations indirect mature

microRNAs (36):
- hsa-miR-1199-3p
- hsa-miR-1233-5p
- hsa-miR-1252-3p
- hsa-miR-143-3p
- hsa-miR-182-5p
- hsa-miR-1908-3p
- hsa-miR-190a-3p
- hsa-miR-196a-3p
- hsa-miR-329-3p
- hsa-miR-335-3p
- hsa-miR-339-5p
- hsa-miR-362-3p
- hsa-miR-3662
- hsa-miR-377-3p
- hsa-miR-3941
- hsa-miR-4446-5p
- hsa-miR-4510
- hsa-miR-4708-5p
- hsa-miR-4755-5p
- hsa-miR-4770
- hsa-miR-4775
- hsa-miR-4789-3p
- hsa-miR-4789-5p
- hsa-miR-5006-3p
- hsa-miR-5011-5p
- hsa-miR-603
- hsa-miR-6088
- hsa-miR-6127
- hsa-miR-6129
- hsa-miR-6130
- hsa-miR-6133
- hsa-miR-6760-5p
- hsa-miR-6778-5p
- hsa-miR-6853-5p
- hsa-miR-6873-5p
- hsa-miR-8485

microRNA set: T cell proliferation involved in immune response (GO:0002309)
